# negative regulation of acinar cell proliferation (GO:1904698)

Organism: Mus musculus
Source: miEAA, GO Annotations indirect mature

microRNAs (4):
mmu-miR-143-5p, mmu-miR-26a-5p, mmu-miR-30e-5p, mmu-miR-425-5p
